Organism: Bacillus subtilis 168
Source: iModulonDB, dataset nicolas
Method: independent component analysis of an RNA expression compendium
Expression variance explained: 3.34%

Member genes:
- S28 (new_51558_51679): 5'UTR of yabG
- yabG (BSU_00430): protease [Function unknown]
- S81 (new_234998_235624): independent transcript
- yczN (BSU_03789): unknown
- lipC (BSU_04110): spore coat phospholipase B [Amino acid transport and metabolism]
- S147 (new_492500_492577_c): 5'UTR of mntH
- S195 (new_600907_601740_c): intergenic region
- cotP (BSU_05550): inner spore coat protein
- ydgA (BSU_05560): unknown [Function unknown]
- ydgB (BSU_05570): unknown [Function unknown]
- cotA (BSU_06300): laccase, bilirubin oxidase [Secondary metabolite biosynthesis, transport, and catabolism]
- yeeK (BSU_06850): spore coat protein
- S249 (new_785976_786536_c): independent transcript
- S268 (new_840528_841664_c): 5'UTR of yflG
- acoA (BSU_08060): acetoin dehydrogenase E1 component (TPP-dependent alpha subunit) [Energy production and conversion]
- acoB (BSU_08070): acetoin dehydrogenase E1 component (TPP-dependent beta subunit) [Energy production and conversion]
- acoC (BSU_08080): acetoin dehydrogenase E2 component (dihydrolipoamide acetyltransferase) [Energy production and conversion]
- acoL (BSU_08090): acetoin dehydrogenase E3 component (dihydrolipoamide dehydrogenase) [Energy production and conversion]
- yhdB (BSU_09350): unknown [Function unknown]
- sscA (BSU_09958): small spore protein
- S347 (new_1071489_1071740): 3'UTR of sscA
- yhfA (BSU_10080): unknown [Energy production and conversion]
- S359 (new_1094366_1094987_c): independent transcript
- yhjR (BSU_10610): spore coat protein [Function unknown]
- gerPF (BSU_10670): unknown [Function unknown]
- gerPE (BSU_10680): unknown [Function unknown]
- gerPD (BSU_10690): unknown [Function unknown]
- gerPC (BSU_10700): unknown [Function unknown]
- gerPB (BSU_10710): unknown [Function unknown]
- gerPA (BSU_10720): unknown [Function unknown]
- S380 (new_1150428_1150514_c): 5'UTR of gerPA
- S384 (new_1151069_1151165_c): intergenic region
- yisJ (BSU_10740): unknown [Cell wall/membrane/envelope biogenesis]
- yisZ (BSU_10910): adenylylsulfate kinase [Inorganic ion transport and metabolism]
- yitA (BSU_10920): sulfate adenylyltransferase [Inorganic ion transport and metabolism]
- S394 (new_1171643_1171754_c): intergenic region
- yitB (BSU_10930): phospho-adenylylsulfate sulfotransferase [Amino acid transport and metabolism]
- yitC (BSU_10940): unknown [Coenzyme transport and metabolism]
- yitD (BSU_10950): phosphosulfolactate synthase [Function unknown]
- cotZ (BSU_11740): spore crust protein (insoluble fraction) [Function unknown]
- S420 (new_1249889_1250015_c): intergenic region
- cotY (BSU_11750): spore crust protein (insoluble fraction) [Function unknown]
- cotX (BSU_11760): spore crust protein (insoluble fraction) [Function unknown]
- S421 (new_1251175_1251272_c): intergenic region
- cotW (BSU_11770): spore crust protein (insoluble fraction) [Function unknown]
- cotV (BSU_11780): spore crust protein (insoluble fraction) [Function unknown]
- yjzK (BSU_11799): unknown
- cotT (BSU_12090): spore coat protein (inner)
- S447 (new_1291003_1291419_c): 5'UTR of yjiA
- yjnA (BSU_12400): unknown [Function unknown]
- S453 (new_1313663_1313744_c): 5'UTR of yjnA
- yjqC (BSU_12490): spore coat protein
- ykzV (BSU_14569): unknown
- S530 (new_1527018_1527086_c): 5'UTR of ykzV
- S536 (new_1537029_1537112): 5'UTR of ykzI
- ylbD (BSU_14970): spore coat protein [Function unknown]
- ylbE (BSU_14980): unknown [Function unknown]
- csfG (new_1569226_1569349_c): independent transcript
- S598 (new_1744297_1744366): 5'UTR of spoVFA
- spoVFA (BSU_16730): dipicolinate synthase (subunit A) [Energy production and conversion]
- spoVFB (BSU_16740): dipicolinate synthase (subunit B) [Coenzyme transport and metabolism]
- ymaG (BSU_17310): spore coat protein
- S643 (new_1901856_1902166): 5'UTR of thyA
- cotC (BSU_17700): spore coat protein (outer)
- S654 (new_1915122_1915220): 5'UTR of yndL
- pghL (BSU_17820): phage-derived gamma polyglutamic acid hydrolase
- S666 (new_1925540_1925623_c): intergenic region
- cotM (BSU_17970): spore coat protein (outer) [Post-translational modification, protein turnover, and chaperones]
- yngK (BSU_18280): unknown [Signal transduction]
- S698 (new_2037498_2037600_c): 3'UTR of oxdD
- oxdD (BSU_18670): oxalate decarboxylase [Carbohydrate transport and metabolism]
- S732 (new_2092817_2093011): independent transcript
- S751 (new_2123802_2124020): 5'UTR of gerT
- gerT (BSU_19490): spore coat protein [Function unknown]
- yojB (BSU_19510): unknown
- yodH (BSU_19600): unknown [Secondary metabolite biosynthesis, transport, and catabolism]
- yoyG (BSU_19749): unknown
- cotD (BSU_22200): spore coat protein (inner) [Function unknown]
- ypqA (BSU_22240): unknown
- S841 (new_2337997_2338147): 3'UTR of ypqA
- S842 (new_2338392_2338537): 5'UTR of yppF
- S872 (new_2408773_2409563): 5'UTR of fer
- S873 (new_2409565_2409634): 5'UTR of fer
- yqfX (BSU_25080): unknown [Function unknown]
- yqfT (BSU_25120): unknown [Function unknown]
- yqfQ (BSU_25150): unknown [Function unknown]
- S962 (new_2637203_2637542_c): independent transcript
- yqcI (BSU_25820): unknown
- yqaO (BSU_26240): unknown [Function unknown]
- S982 (new_2692852_2692932_c): intergenic region
- yqaN (BSU_26250): unknown [Replication, recombination and repair]
- yqzO (BSU_26259): unknown
- yrzM (BSU_26558): unknown
- yrzN (BSU_26559): unknown
- S995 (new_2714806_2714932_c): intergenic region
- yrkC (BSU_26560): unknown [Carbohydrate transport and metabolism]
- S1034 (new_2788570_2788634): 5'UTR of yrzA
- ysnD (BSU_28320): spore coat protein
- gerE (BSU_28410): transcriptional regulator (LuxR-FixJ family) [Transcription]
- sspA (BSU_29570): small acid-soluble spore protein (major alpha-type SASP)
- ytlA (BSU_30595): putative [SW|ABC transporter] (binding protein) [Inorganic ion transport and metabolism]
- ytlC (BSU_30610): [SW|ABC transporter] (ATP-binding protein) [Inorganic ion transport and metabolism]
- ytlD (BSU_30620): [SW|ABC transporter] (permease) [Inorganic ion transport and metabolism]
- ytdA (BSU_30850): unknown [Cell wall/membrane/envelope biogenesis]
- ytcA (BSU_30860): unknown [Cell wall/membrane/envelope biogenesis]
- ytcB (BSU_30870): putative UDP-glucose epimerase [Cell wall/membrane/envelope biogenesis]
- ytcC (BSU_30880): sporulation protein [Cell wall/membrane/envelope biogenesis]
- S1179 (new_3159185_3159752): 3'UTR of ytcC
- ytxO (BSU_30890): outer spore coat protein
- cotS (BSU_30900): spore coat protein [Function unknown]
- cotSA (BSU_30910): spore coat protein [Cell wall/membrane/envelope biogenesis]
- cotI (BSU_30920): outer spore coat protein [Function unknown]
- yubC (BSU_31140): cysteine dioxygenase [Function unknown]
- S1188 (new_3194349_3194635): 3'UTR of yubC
- tgl (BSU_31270): spore associated transglutaminase [Coenzyme transport and metabolism]
- yueG (BSU_31790): unknown [Function unknown]
- S1234 (new_3298930_3299376): independent transcript
- sspG (BSU_32640): small acid-soluble spore protein (minor)
- yurS (BSU_32650): sporulation protein [Function unknown]
- S1264 (new_3372473_3372739_c): intergenic region
- fadM (BSU_32850): unknown
- S1266 (new_3373649_3374171_c): 5'UTR of fadM
- ywrJ (BSU_36040): sporulation protein [Function unknown]
- cotB (BSU_36050): spore coat protein (outer) [Function unknown]
- S1386 (new_3715928_3716008_c): intergenic region
- cotH (BSU_36060): protein kinase
- S1387 (new_3717098_3717211_c): 5'UTR of cotH
- cotG (BSU_36070): spore coat protein
- S1388 (new_3717709_3717906_c): independent transcript
- S1395 (new_3733649_3733734_c): 5'UTR of ywzD
- S1396 (new_3733736_3733966_c): 5'UTR of ywzD
- S1397 (new_3733968_3734142_c): 5'UTR of ywzD
- spsC (BSU_37890): aminotransferase [Amino acid transport and metabolism]
- spsB (BSU_37900): unknown [Cell wall/membrane/envelope biogenesis]
- spsA (BSU_37910): nucleotide-sugar-dependent glycosyltransferase [Cell wall/membrane/envelope biogenesis]
- S1520 (new_4062713_4063346): independent transcript
- yxeE (BSU_39580): spore coat protein [Function unknown]
- cotF (BSU_40530): spore coat protein [Cell wall/membrane/envelope biogenesis]
- S1562 (new_4167624_4168153): intergenic region

iModulon: SigK-1 – Sporulation 5 iModulon
Regulator: SigK
Function: Production of spore coat and crust proteins, L-sulfolactate production, spore coat cross-linking, stress resistance, many unknown proteins
Category: Sporulation
Overlap with the known regulon: precision 62%, recall 48%
